Relations of Homo sapiens IL15RA in curated interaction databases, through Pathway Commons

IL15RA interacts with AXL (HPRD) [PMID 16308569]; BCL10 (IntAct/BioGRID) [PMID 21988832]; CASK (IntAct/BioGRID) [PMID 21988832]; CDK2 (IntAct/BioGRID) [PMID 21988832]; CDK4 (IntAct/BioGRID) [PMID 21988832]; HNRNPK (IntAct) [PMID 16518874]; IL15 (IntAct/DIP/HPRD) [PMID 7641685, 10903799, 16284400, 23104097]; IL2RB (IntAct/HPRD) [PMID 7641685, 23104097]; IL2RG (IntAct/HPRD) [PMID 11418623, 23104097]; PIAS4 (IntAct/BioGRID) [PMID 21988832]; POLR2F (IntAct/BioGRID) [PMID 26496610]; RCVRN (IntAct/BioGRID) [PMID 21988832]; SYK (HPRD) [PMID 11714793]; TRAF2 (BioGRID/HPRD) [PMID 11064452].